MYOCD (myocardin)
Homo sapiens, RegNetwork

Targets (6):
- MYOCD (myocardin)
- GSK3B (glycogen synthase kinase 3 beta)
- ACTG2 (actin gamma 2, smooth muscle)
- SRF (serum response factor)
- MRTFA (myocardin related transcription factor A)
- MAMSTR (MEF2 activating motif and SAP domain containing transcriptional regulator)
